Syndactyly
Homo sapiens, Enrichr library Jensen DISEASES

Set type: genes associated with a disease
Resource: http://diseases.jensenlab.org/

Genes (53):
ADAMTS20, ALX4, ANKFN1, ATRNL1, BHLHA9, BMPR1B, C17orf67, CACNA1C, CCNQ, CDK10, CKAP2L, CRIM1, DHCR7, DHX34, DLX1, DLX2, DLX6, EN1, EVX2, FBLN1, FBN2, FBXW4, FGFR1, FGFR2, FRAS1,
FREM1, FREM2, FREM3, GDF5, GJA1, HOXA13, HOXD1, HOXD11, HOXD12, HOXD13, HOXD8, HOXD9, IRF6, LMBR1, LRP4, MIPOL1, MSX2, NEK1, NUBP1, PORCN, ROR2, SATB2, SEM1, SOST, STPG3,
TP63, ZNF541, ZP2
